# gene silencing by miRNA (GO:0035195)

Organism: Caenorhabditis elegans
Source: WormEnrichr library Coexpression Predicted GO Biological Process 2018
Set type: genes predicted for the term from their co-expression with genes already linked to it

Genes (132):
apc-11, gei-4, mdf-2, sex-1, rpa-2, frg-1, efl-1, npp-4, pola-1, ham-3, ubc-3, bud-31, hst-6, dad-1, rsp-6, ubc-9, sms-2, snu-13, rpb-7, cdl-1, cyn-12, taf-12, hrpa-1, ceh-39, cpsf-4,
sftb-6, lin-37, flh-3, memb-1, dhhc-1, lin-65, vps-28, sftb-2, mis-12, mcm-7, act-2, mig-14, ari-1.2, bir-1, smo-1, cir-1, lin-66, lsm-4, pbrm-1, F33H2.3, cyn-10, eme-1, rnp-4, snrp-3, baf-1,
dpff-1, bub-3, nrde-3, snfc-5, prp-40, lsm-1, tipn-1, tba-1, rsp-8, unc-84, rsp-2, rsp-4, crn-1, cec-4, T19H12.2, elof-1, his-72, rbx-1, uaf-2, jmjd-2, top-1, nono-1, ung-1, set-1, bra-1,
wdr-5.1, rbm-22, pap-1, taf-10, ztf-11, csc-1, hel-1, rnp-7, lin-54, ubc-18, repo-1, cyy-1, swan-1, snr-2, pri-1, rfc-3, cdt-1, rsp-1, snr-4, hpl-2, pcn-1, sam-4, swsn-1, par-6, lin-53,
cfim-1, ced-9, kbp-2, cyb-1, mrg-1, cks-1, ubc-12, cht-1, cpf-2, dlc-1, skp-1, snr-6, hlh-2, mec-8, rnp-2, ran-1, ccr-4, arf-1, cyk-4, sas-6, coh-1, cdc-25.2, rnp-5, snr-5, vps-72,
npp-18, dpy-30, fndc-1, hsb-1, kle-2, asd-1, gtf-2F2
